Organism: Homo sapiens
Source: Gene Ontology annotations
Aspect: molecular function
Evidence codes: IEA electronic annotation

Genes annotated directly: enables, IEA (6):
- PARK7 (Parkinsonism associated deglycase)
- PRDX1
- PRDX2
- PRDX3
- PRDX4
- PRDX6

Further genes annotated to more specific terms (3):
GPX5, SELENOF, PRDX5

GO term: peroxiredoxin activity
Catalysis of the reaction: [protein]-dithol + ROOH = [protein]-disulfide + H2O + ROH.
Identifier: GO:0051920
Synonyms: PRDX activity; Prx activity
Parent terms: is a peroxidase activity
Child terms with annotated genes: NADH-dependent peroxiredoxin activity (1); thioredoxin-dependent peroxiredoxin activity (7)
